# TAOK2 (TAO kinase 2)

Organism: Homo sapiens
Source: KEA3, HIPPIE library
Content: binding partners from HIPPIE

Interacting proteins (27):
ATM, BCAR1, EGLN3, ELK1, ESR2, GRB2, KCNS3, KLHL12, MAP2K3, MAP2K6, MAP3K7, MAPRE1, MEGF10, NMUR2, PCDHB16, PKM, PLAU, RCHY1, SLC39A8, STK25, TAOK1, TH, TNKS2, TUBA1A, TUBA4A,
USF1, ZDHHC1
